Organism: Homo sapiens
Source: miEAA, GO Annotations indirect mature

microRNAs (140):
- hsa-let-7b-5p
- hsa-miR-1199-5p
- hsa-miR-1233-5p
- hsa-miR-1234-3p
- hsa-miR-124-3p
- hsa-miR-1245a
- hsa-miR-1273h-5p
- hsa-miR-1281
- hsa-miR-1293
- hsa-miR-1299
- hsa-miR-1307-3p
- hsa-miR-1343-3p
- hsa-miR-149-3p
- hsa-miR-16-5p
- hsa-miR-182-5p
- hsa-miR-197-3p
- hsa-miR-203a-3p
- hsa-miR-218-5p
- hsa-miR-222-3p
- hsa-miR-23a-5p
- hsa-miR-23b-5p
- hsa-miR-25-5p
- hsa-miR-26b-5p
- hsa-miR-30b-3p
- hsa-miR-30c-1-3p
- hsa-miR-30c-2-3p
- hsa-miR-3122
- hsa-miR-3156-5p
- hsa-miR-3165
- hsa-miR-33a-3p
- hsa-miR-34a-5p
- hsa-miR-34c-3p
- hsa-miR-3612
- hsa-miR-363-5p
- hsa-miR-3667-3p
- hsa-miR-3689a-3p
- hsa-miR-3689b-3p
- hsa-miR-3689c
- hsa-miR-374b-3p
- hsa-miR-375-3p
- hsa-miR-377-5p
- hsa-miR-378a-3p
- hsa-miR-378b
- hsa-miR-378c
- hsa-miR-378d
- hsa-miR-378e
- hsa-miR-378f
- hsa-miR-378h
- hsa-miR-378i
- hsa-miR-3913-5p
- hsa-miR-412-3p
- hsa-miR-422a
- hsa-miR-423-3p
- hsa-miR-4254
- hsa-miR-4269
- hsa-miR-4279
- hsa-miR-4284
- hsa-miR-4308
- hsa-miR-4443
- hsa-miR-4483
- hsa-miR-4485-5p
- hsa-miR-4504
- hsa-miR-4509
- hsa-miR-450a-1-3p
- hsa-miR-4514
- hsa-miR-455-3p
- hsa-miR-4638-3p
- hsa-miR-4638-5p
- hsa-miR-4639-3p
- hsa-miR-4692
- hsa-miR-4698
- hsa-miR-4724-3p
- hsa-miR-4728-5p
- hsa-miR-4742-5p
- hsa-miR-4744
- hsa-miR-4772-3p
- hsa-miR-4775
- hsa-miR-4782-5p
- hsa-miR-5008-3p
- hsa-miR-516b-5p
- hsa-miR-520f-5p
- hsa-miR-542-3p
- hsa-miR-548an
- hsa-miR-548l
- hsa-miR-548n
- hsa-miR-5571-5p
- hsa-miR-5706
- hsa-miR-586
- hsa-miR-590-3p
- hsa-miR-6086
- hsa-miR-615-3p
- hsa-miR-640
- hsa-miR-6499-3p
- hsa-miR-650
- hsa-miR-6513-3p
- hsa-miR-6513-5p
- hsa-miR-6516-5p
- hsa-miR-658
- hsa-miR-660-3p
- hsa-miR-6715b-5p
- hsa-miR-6737-3p
- hsa-miR-6741-3p
- hsa-miR-6742-3p
- hsa-miR-6745
- hsa-miR-6748-5p
- hsa-miR-6751-3p
- hsa-miR-6754-3p
- hsa-miR-6756-5p
- hsa-miR-6766-5p
- hsa-miR-6769a-5p
- hsa-miR-6769b-5p
- hsa-miR-6779-5p
- hsa-miR-6780a-5p
- hsa-miR-6783-3p
- hsa-miR-6785-5p
- hsa-miR-6788-5p
- hsa-miR-6790-3p
- hsa-miR-6791-3p
- hsa-miR-6794-3p
- hsa-miR-6799-5p
- hsa-miR-6807-5p
- hsa-miR-6808-3p
- hsa-miR-6821-3p
- hsa-miR-6829-3p
- hsa-miR-6837-3p
- hsa-miR-6852-5p
- hsa-miR-6883-5p
- hsa-miR-6886-5p
- hsa-miR-6890-3p
- hsa-miR-7106-5p
- hsa-miR-7107-5p
- hsa-miR-7157-3p
- hsa-miR-7158-5p
- hsa-miR-7161-3p
- hsa-miR-758-3p
- hsa-miR-8079
- hsa-miR-877-3p
- hsa-miR-887-5p
- hsa-miR-93-3p
- hsa-miR-939-3p

microRNA set: RNA N6-methyladenosine methyltransferase complex (GO:0036396)
